diolein transacylation activity
Gallus gallus, Gene Ontology annotations

Catalysis of the reaction: diolein + mono-olein = triolein + glycerol. Mono-olein, also known as mono-oleoylglycerol, is the monoglyceride formed from oleic acid, 9-octodecenoic acid; diolein is also known as dioleoylglycerol, and triolein as trioleoylglycerol and olein.

Identifier: GO:0051265
Synonyms: acyl-CoA-independent diolein transacylation; dioleoylglycerol O-acyltransferase activity; dioleoylglycerol transacylase activity; DOG transacylation
Parent terms: is a acylglycerol O-acyltransferase activity
Aspect: molecular function
Evidence codes: IBA biological aspect of ancestor; IEA electronic annotation

Genes annotated directly (2):
- PNPLA2 (patatin like phospholipase domain containing 2): enables, IBA; IEA
- PNPLA4 (patatin like phospholipase domain containing 4): enables, IBA; IEA
